Organism: Candida parapsilosis CDC317
Source: Gene Ontology annotations
Aspect: cellular component
Evidence codes: IEA electronic annotation

Genes annotated directly (1):
- KAR2 (Hsp70 family ATPase): located in, IEA

GO term: endoplasmic reticulum lumen
The volume enclosed by the membranes of the endoplasmic reticulum.
Identifier: GO:0005788
Synonyms: cisternal lumen; endoplasmic reticulum cisterna; ER cisterna; ER lumen
Parent terms: is a intracellular organelle lumen; part of endoplasmic reticulum
Child terms with annotated genes: perinuclear endoplasmic reticulum lumen (1); cortical endoplasmic reticulum lumen (1)
